# mitochondrial part

Organism: Homo sapiens
Source: Harmonizome dataset LOCATE Curated Protein Localization Annotations
Set type: cellular component
Association: protein-cellular component associations from low-throughput or high-throughput protein localization assays
Measurement: association by data aggregation

Any constituent part of a mitochondrion, a semiautonomous, self replicating organelle that occurs in varying numbers, shapes, and sizes in the cytoplasm of virtually all eukaryotic cells. It is notably the site of tissue respiration. (Gene Ontology, GO_0044429)

Genes (70):
ABCB10 ABCB6 ABCB7 ABCB8 ACAA2 ACADVL ACSL1 ACSL3 ACSL4 ACSL5 ACSL6 AFG2A AKAP1 ALDH18A1 ATP1A1 BAD BCL2 BCL2L1 COX4I1 COX6A2 COX6C COX7A2 CPT1B CPT1C CRAT
CYB5R3 DHODH ECI1 FECH GCAT HK2 LETM1 MAOB MFN1 MGST1 MTX1 MTX2 NDUFA11 NDUFA5 NDUFA6 NDUFB1 NDUFB5 NDUFB7 NDUFV3 OPA1 PDE3A PHB1 SDHC SLC25A16 SLC25A2
SLC25A20 SLC25A21 SLC25A29 SLC25A3 SLC25A30 SLC25A35 SLC25A38P1 SLC25A4 SLC25A46 SLC25A47 SLC25A53 SQOR TIMM13 TIMM17A TOMM22 TOMM34 TOMM70 TSPO UCP3 UQCRFS1

Link: http://locate.imb.uq.edu.au/searchpages/HumanGO:0044429.shtml
